Transcription factor: TMF1 (TATA element modulatory factor 1)
Species: Homo sapiens
Database: ChEA3 tissue library, muscle
Content: genes co-expressed with the factor in samples of this tissue

Co-expressed genes (300):
C3orf38, RP11-611O2.3, CSNK1G1, ZNF600, ALG10, CDYL2, DNAJB14, SLC25A32, SEC22B, HSPA14, ZNF816, ANKRD18CP, MED23, PALB2, TAF1A, RCN1, RLIG1, TUT7, NOL10, SOCS4, FAM187A, DHX29, SMIM15, GORAB, CH17-385C13.2,
RP11-686D22.7, TNFRSF10A, UHRF2, PPFIA1, IFT57, ZNF267, SLC25A24, IFT70B, UGDH, DNAAF11, ATP6V1C1, DCAF13P3, PLOD2, IFT38, ERGIC2, SLC22A4, ULK4, ZNF140, TNPO1, WRN, SPCS3, USP3, SHQ1, CD2AP, WDR70,
MED6, EXOSC3, ADAT1, PUM3, ACAP2, BBOF1, SNX29P1, IL36RN, L3HYPDH, CSNK1A1, ZNF281, GTF2H2C, TCEA1P4, SLC2A13, EIF2AK3, WDR36, CREB1, WASHC4, RGPD8, GFPT1, FBXW8, RAB3GAP2, PTPN22, ODR4, UBA6,
PTGR1, FAIM, GOLGA5, ZBTB1, KIF27, RP4-777O23.3, RAET1E, TMEM260, ZNF322, ANXA1, AP3B1, SLC25A51, MFSD1, SLFN12, CTD-2331H12.8, GLB1L, DPM1, STAM2, ACBD3, RP11-108A14.2, WHR1, EXOC1, AASDH, ZCCHC7, ZNF343,
SERPINB7, RECQL, CFAP206, ZFP90, PSCA, AC067945.3, UTP25, IFT70A, FAM86C1P, WDR35, TMOD3, NUDCD2, PA2G4P4, CEP152, CEP120, ROCK1, AC007272.3, CCPG1, NBEAP3, SLC17A5, HDX, RP11-295P9.13, GOLGB1, DHX40, STX6,
RP11-872D17.8, PGAM1P7, USP16, GPX8, BTBD8, AP000275.65, AL022067.1, TCP11L1, FEM1B, ATR, LMAN1, YAP1P1, PLA2G4A, LTA4H, EPGN, TMED7-TICAM2, KLRA1P, FKTN, PMS2, C5orf34, STXBP5, ZNF841, PFN1P8, FAM91A1, SMARCA5,
ACSL3, GNAI3, TTC5, GCC2, PSMD14, EMG1, VDAC1P4, ZNF761, TAOK1, ERCC4, RP5-1065J22.4, TMEM184C, UTP15, RCN1P2, SPTLC1, PARN, ANKIB1, AGGF1, SPDYA, NCKAP1, RARS1, KRAS, ZNF337, KB-67B5.12, SLC2A3P4,
ARMC2, DYNC2LI1, TIFA, DNAJC3, RP11-447L10.1, EXOSC3P1, LSM12P1, AC098614.2, EIF2AK2, SERPINB4, NPM1, SNAPC1, RPL22L1, TMED2, CCDC186, HERC4, PRELID3B, RP11-321N4.5, TMTC3, CBR3, FNDC3B, STK4, ATG12, ARMC9, CPEB2,
SRPK2, OSTF1, MDFIC, PTEN, SAR1A, RP11-561B11.2, HEPHL1, PNRC2P1, ZNF215, TGS1, CYP2F1, PRPF40A, CCL27, HTR7P1, PMM2, RP11-152F13.10, RP11-536L3.4, RP11-113D6.10, RP11-51L5.5, AC093616.4, RSL24D1P1, AC019097.7, S100A13, MAP4K5, COX20P1,
CSNK1G3, DPRXP5, ZNF845, AHI1, RPL23AP51, EAF1, ITPRIPL2, POLK, ZNF277, ZNF229, C8A, CTTNBP2NL, REP15, RP3-461F17.3, TTC29, COPB2, LAP3, LINC03124, RP11-632K20.7, PIK3C2A, USP50, CTD-2132N18.3, SERINC3, EIF3A, AC009237.8,
YES1, DOCK7, NAMPTP1, ESF1, SRPK1, SNX16, PDXDC1, TMEM87A, SLC30A5, RP11-366M4.11, VPS4B, ASCC3, COG3, PGAM4, ZNF484, RP11-364P2.2, PRDM4, JRKL, DNAAF4, SLC30A7, RP11-601I15.1, ARMC10, ZNF404, CTD-2319I12.10, RLIM,
ARL13B, SH2D4A, LRRC58, POLR3DP1, ADAM17, ARL5AP4, PLPP6, FAM111A, SUMO2P1, RP11-214K3.25, GJA9, GNB4, DNAJC13, NEK1, LRRC34, RP11-111F16.2, MOB1A, MAK16, RAB11FIP2, THOC1, TM2D1, R3HCC1L, PLRG1, ADSS2, SRPRB
